Organism: Mus musculus
Source: miEAA, miRTarBase mature

microRNAs (2):
- mmu-miR-17-5p
- mmu-miR-7b-5p

microRNA set: Sez6l
